CTD Gene-Chemical Interactions
Organism: Homo sapiens
Source: Harmonizome
Chemical-gene interactions curated from literature

Anacardic Acids: CAT
16 alpha-ethyl-21-hydroxy-19-nor-4-pregnene-3,20-dione: CYP1A1, ELF5, PGR
N-acetyl-S--(1,2,3,4,4-pentachlorobutadienyl)cysteine sulfoxide: CYP3A4, CYP3A5
2-methylene-19-nor-(20S)-1 alpha-hydroxy-bishomopregnacalciferol: GC, PTH, VDR
ethyl 1-benzyl-3-hydroxy-2(5H)-oxopyrrole-4-carboxylate: AKR1B10
2-(4-isobutylphenyl)propionic acid 4-(diethoxyphosphoryloxy)butyl ester: IL10, IL1B, IL6
ascorbate-2-phosphate: COL1A1, DKK1, G6PD, IGF1, NFE2L1
dimerumic acid: GCLC, NFE2L2
cis-1-methyl-7-((4-(2,6-dichlorophenyl)piperidin-1-yl)methyl)-6,7,8,9-tetrahydro-5H-benzocyclohepten-5-ol: OPRL1
di-n-butyl adipate: AR
2-((2-(dimethylamino)ethyl)thio)-3-phenylquinoline: HTR7
N-alpha-(2-carboxyl)benzoyl-N5-(2-chloro-1-iminoethyl)ornithine amide: PADI4
alpha,beta-methyleneadenosine 5'-diphosphate: ADORA1, ADORA2A, ADORA3
1 alpha,24-dihydroxyvitamin D3: IFNG, IL10, VDR
methyl demeton: ACHE, BCHE
clasto-lactacystin beta-lactone: GSTP1, PDYN, RBL2
1-acyl-2-(12-((7-nitrobenz-2-oxa-1,3-diazol-4-yl)amino)dodecanoyl)phosphatidylcholine: FADS2, PPARG, SCD
2-amino-3-(2-amino-2-carboxyethylsulfanyl-mercuricsulfanyl)-propionic acid: SLC22A6, SLC3A1, SLC7A9
Ioxaglic Acid: F2, SERPINC1
  A benzenedicarboxamide compound having N-substituted carbamoyl groups at the 1- and 3-positions, iodo substituents at the 2-, 4- and 6-positions and an acetyl(methyl)amino group at the 5-position. (Chemical Entities of Biological Interest Ontology, CHEBI_31718)
3-caffeoyl-4-dicaffeoylquinic acid: CEBPB, JUN, PTGS2
androsta-5,16-dien-3 beta-ol: CYP17A1
1H-benzotriazole-5-carboxylic acid: HCAR3
phenolphthalein diphosphate: AKR1C4
5,10-methylenetetrahydrofolic acid: MTHFR
  A methylenetetrahydrofolic acid that has formula C20H23N7O6. (Chemical Entities of Biological Interest Ontology, CHEBI_20502)
(3b,5b,7a,12a)-7,12-dihydroxy-3-(2-((4-((11b,17b)-17-hydroxy-3-oxo-17-prop-1-ynylestra-4,9-dien-11-yl) phenyl)(methyl)amino)ethoxy)cholan-24-oic acid: NR3C1, TAT
2-(3-estrone-N-ethyl-piperazine-methyl)tetracycline: MYC
Urocanic Acid: IFNG, TNF
  An alpha,beta-unsaturated monocarboxylic acid that is prop-2-enoic acid substituted by a 1H-imidazol-4-yl group at position 3. It is a metabolite of hidtidine. (Chemical Entities of Biological Interest Ontology, CHEBI_27248)
Guanosine Diphosphate: FUT8, GMDS, HTR1A, PGP, RAB3A
tert-butylcatechol: COMT, NOS2, RELA, TNF
5-iodosalicylic acid: NAT1
